Organism: Homo sapiens
Source: miEAA, miRPathDB GO Biological process mature

microRNAs (59):
- hsa-let-7b-5p
- hsa-miR-1-3p
- hsa-miR-100-5p
- hsa-miR-103a-3p
- hsa-miR-106b-5p
- hsa-miR-107
- hsa-miR-1180-3p
- hsa-miR-125a-5p
- hsa-miR-125b-5p
- hsa-miR-128-3p
- hsa-miR-1296-5p
- hsa-miR-130a-3p
- hsa-miR-130b-3p
- hsa-miR-141-3p
- hsa-miR-148a-3p
- hsa-miR-149-5p
- hsa-miR-152-3p
- hsa-miR-155-5p
- hsa-miR-15a-5p
- hsa-miR-15b-5p
- hsa-miR-16-5p
- hsa-miR-181b-5p
- hsa-miR-186-5p
- hsa-miR-193b-3p
- hsa-miR-195-5p
- hsa-miR-200a-3p
- hsa-miR-20a-5p
- hsa-miR-218-5p
- hsa-miR-22-3p
- hsa-miR-221-3p
- hsa-miR-222-3p
- hsa-miR-26a-5p
- hsa-miR-27a-3p
- hsa-miR-30a-5p
- hsa-miR-30c-5p
- hsa-miR-324-3p
- hsa-miR-324-5p
- hsa-miR-331-3p
- hsa-miR-34a-5p
- hsa-miR-3617-5p
- hsa-miR-378a-3p
- hsa-miR-421
- hsa-miR-423-3p
- hsa-miR-4278
- hsa-miR-451a
- hsa-miR-484
- hsa-miR-493-3p
- hsa-miR-503-5p
- hsa-miR-550a-3p
- hsa-miR-615-3p
- hsa-miR-641
- hsa-miR-652-3p
- hsa-miR-744-5p
- hsa-miR-877-3p
- hsa-miR-888-3p
- hsa-miR-92a-3p
- hsa-miR-92b-3p
- hsa-miR-93-5p
- hsa-miR-96-5p

microRNA set: intracellular transport
